Organism: Mus musculus
Source: Enrichr library MGI Mammalian Phenotype Level 4 2024
Set type: genes associated with a phenotype
Resource: http://www.informatics.jax.org/

Genes (115):
- Aadat (aminoadipate aminotransferase)
- Aars1 (alanyl-tRNA synthetase 1)
- Abca2 (ATP-binding cassette, sub-family A member 2)
- Abcd2 (ATP-binding cassette, sub-family D member 2)
- Aff1 (AF4/FMR2 family, member 1)
- Afg3l2 (AFG3-like AAA ATPase 2)
- Aga (aspartylglucosaminidase)
- Ak9 (adenylate kinase 9)
- Ank1 (ankyrin 1, erythroid)
- Ank2 (ankyrin 2, brain)
- Ap1s2 (adaptor-related protein complex 1, sigma 2 subunit)
- Arsa (arylsulfatase A)
- Arx (aristaless related homeobox)
- Atp2b2 (ATPase, Ca++ transporting, plasma membrane 2)
- Atp7a (ATPase, copper transporting, alpha polypeptide)
- Bdnf (brain derived neurotrophic factor)
- Bloc1s6 (biogenesis of lysosomal organelles complex-1, subunit 6, pallidin)
- Cacna1a (calcium channel, voltage-dependent, P/Q type, alpha 1A subunit)
- Camk2b (calcium/calmodulin-dependent protein kinase II, beta)
- Cers1 (ceramide synthase 1)
- Cib2 (calcium and integrin binding family member 2)
- Cib3 (calcium and integrin binding family member 3)
- Clp1 (CLP1, cleavage and polyadenylation factor I subunit)
- Clrn1 (clarin 1)
- Cntnap1 (contactin associated protein-like 1)
- Ctnnb1 (catenin beta 1)
- Ctsf (cathepsin F)
- Cyba (cytochrome b-245, alpha polypeptide)
- Dab1 (disabled 1)
- Dlg4 (discs large MAGUK scaffold protein 4)
- Dscam (DS cell adhesion molecule)
- Dst (dystonin)
- Epm2a (epilepsy, progressive myoclonic epilepsy, type 2 gene alpha)
- Ercc6 (excision repair cross-complementing rodent repair deficiency, complementation group 6)
- Espn (espin)
- Fam20c (FAM20C, golgi associated secretory pathway kinase)
- Fbxo41 (F-box protein 41)
- Fgf14 (fibroblast growth factor 14)
- Gas1 (growth arrest specific 1)
- Gmfb (glia maturation factor, beta)
- Gnas (GNAS complex locus)
- Grid2 (glutamate receptor, ionotropic, delta 2)
- Grin2c (glutamate receptor, ionotropic, NMDA2C (epsilon 3))
- Grm1 (glutamate receptor, metabotropic 1)
- Hcn2 (hyperpolarization-activated, cyclic nucleotide-gated K+ 2)
- Hgs (HGF-regulated tyrosine kinase substrate)
- Hmx2 (H6 homeobox 2)
- Hmx3 (H6 homeobox 3)
- Hnrnph2 (heterogeneous nuclear ribonucleoprotein H2)
- Hsd17b2 (hydroxysteroid (17-beta) dehydrogenase 2)
- Htra2 (HtrA serine peptidase 2)
- Htt (huntingtin)
- Ifitm1 (interferon induced transmembrane protein 1)
- Iglon5 (IgLON family member 5)
- Ireb2 (iron responsive element binding protein 2)
- Itpr1 (inositol 1,4,5-trisphosphate receptor 1)
- Jag1 (jagged 1)
- Kcna1 (potassium voltage-gated channel, shaker-related subfamily, member 1)
- Kcnj10 (potassium inwardly-rectifying channel, subfamily J, member 10)
- Kcnq1 (potassium voltage-gated channel, subfamily Q, member 1)
- Kif14 (kinesin family member 14)
- Kif1a (kinesin family member 1A)
- Lama4 (laminin, alpha 4)
- Lepr (leptin receptor)
- Lhfpl5 (lipoma HMGIC fusion partner-like 5)
- Lpin2 (lipin 2)
- Ltn1 (listerin E3 ubiquitin protein ligase 1)
- Lyst (lysosomal trafficking regulator)
- Maoa (monoamine oxidase A)
- Mapt (microtubule-associated protein tau)
- Psap (prosaposin)
- Myh10 (myosin, heavy polypeptide 10, non-muscle)
- Myo5a (myosin VA)
- Myo6 (myosin VI)
- Myo7a (myosin VIIA)
- Napa (N-ethylmaleimide sensitive fusion protein attachment protein alpha)
- Ndufs4 (NADH:ubiquinone oxidoreductase core subunit S4)
- Neurod4 (neurogenic differentiation 4)
- Nos1 (nitric oxide synthase 1, neuronal)
- Nox3 (NADPH oxidase 3)
- Noxo1 (NADPH oxidase organizer 1)
- Nr4a3 (nuclear receptor subfamily 4, group A, member 3)
- Otog (otogelin)
- Pah (phenylalanine hydroxylase)
- Pcdh15 (protocadherin 15)
- Pde10a (phosphodiesterase 10A)
- Pex2 (peroxisomal biogenesis factor 2)
- Polr3gl (polymerase (RNA) III (DNA directed) polypeptide G like)
- Pou4f3 (POU domain, class 4, transcription factor 3)
- Ppp2r5c (protein phosphatase 2, regulatory subunit B', gamma)
- Prrt2 (proline-rich transmembrane protein 2)
- Pten (phosphatase and tensin homolog)
- Pycr2 (pyrroline-5-carboxylate reductase family, member 2)
- Reln (reelin)
- Rest (RE1-silencing transcription factor)
- Robo3 (roundabout guidance receptor 3)
- Rora (RAR-related orphan receptor alpha)
- Sacs (sacsin)
- Scn8a (sodium channel, voltage-gated, type VIII, alpha)
- Sgce (sarcoglycan, epsilon)
- Slc12a2 (solute carrier family 12, member 2)
- Slc25a12 (solute carrier family 25 (mitochondrial carrier, Aralar), member 12)
- Slc26a4 (solute carrier family 26, member 4)
- Sod2 (superoxide dismutase 2, mitochondrial)
- Spg7 (SPG7, paraplegin matrix AAA peptidase subunit)
- Sptbn2 (spectrin beta, non-erythrocytic 2)
- Sptbn4 (spectrin beta, non-erythrocytic 4)
- Srrm4 (serine/arginine repetitive matrix 4)
- Tcf4 (transcription factor 4)
- Tor1a (torsin family 1, member A (torsin A))
- Trpc3 (transient receptor potential cation channel, subfamily C, member 3)
- Ush1c (USH1 protein network component harmonin)
- Vangl2 (VANGL planar cell polarity 2)
- Vim (vimentin)
- Wasf1 (WASP family, member 1)

Set: Impaired Balance MP:0001525
